# PMC9538974-JCB 202111137 TableS3.xlsx-AD16 EX527 Down Genes GO BP-Unnamed 88

Organism: Homo sapiens
Source: Enrichr library Rummagene signatures
Set type: gene sets mined from supplementary tables of open-access papers
Resource: https://rummagene.com/

Labelled down (15):
ALDH9A1 APELA AZGP1 ECHDC2 EFNA1 FBXW8 GLI2 IRX3 NRCAM PDGFD PEG10 PM20D1 THY1 TSHR UBE2A

Study: PMC9538974
